Compounds and their targets, DGIdb
Organism: Homo sapiens
Each line gives the genes, then the name.

DNER (TTD) -> Isoxazole-based bicyclic compound 10
DNER (TTD) -> PMID26924192-Compound-54
DNER (TTD) -> PMID26924192-Compound-56
DNER (TTD) -> Isoxazole-based bicyclic compound 1
DNER (TTD) -> Isoxazole-based bicyclic compound 11
DNER (TTD) -> Isoxazole-based bicyclic compound 12
DNER (TTD) -> PMID26924192-Compound-53
DNER (TTD) -> PMID26924192-Compound-57
DNER (TTD) -> Pyrimido-indole derivative 1
DNER (TTD) -> Quinazolinone derivative 4
DNER (TTD) -> Tetra-hydro-quinoline derivative 4
DNER (TTD) -> Isoxazole-based bicyclic compound 13
DNER (TTD) -> Isoxazole-based bicyclic compound 5
DNER (TTD) -> Isoxazole-based bicyclic compound 8
DNER (TTD) -> ALOBRESIB
DNER (TTD) -> Dihydropyrido pyrazinone compound 1
DNER (TTD) -> PMID26924192-Compound-50
DNER (TTD) -> PMID26924192-Compound-52
DNER (TTD) -> Quinazolinone derivative 3
DNER (TTD) -> Quinazolinone derivative 5
DNER (TTD) -> Tetra-hydro-quinoline derivative 2
DNER (TTD) -> Tetra-hydro-quinoline derivative 3
DNER (TTD) -> Isoxazole-based bicyclic compound 14
DNER (TTD) -> Isoxazole-based bicyclic compound 19
DNER (TTD) -> Isoxazole-based bicyclic compound 2
DNER (TTD) -> Isoxazole-based bicyclic compound 3
DNER (TTD) -> Isoxazole-based bicyclic compound 6
DNER (TTD) -> BET INHIBITOR RO6870810
DNER (TTD); BRD4 (inhibitor; GuideToPharmacology) -> AMREDOBRESIB
DNER (TTD); BRD4 (inhibitor; GuideToPharmacology) -> MIVEBRESIB
DNMT1 (DTC) -> MAHANINE
DNMT1 (DTC) -> 4-N-BENZYLCYTOSINE
DNMT1 (DTC) -> TETRAHYDROCURCUMIN
DNMT1 (DTC) -> HEXAHYDROCURCUMIN
DNMT1 (DTC); KDM4A (DTC) -> BENZANTHRONE
DNMT1 (NCI) -> ZEBULARINE
DNMT1 (NCI); CDKN1A (NCI) -> FARNESYL TRANSFERASE INHIBITOR
DNMT1 (TTD) -> PMID27376512-Compound-asCEBP-1
DNMT1 (TTD) -> PMID27376512-Compound-asCEBP-2HPE
DNMT1 (TTD) -> PMID27376512-Compound-Table1Example16
